Disease: Henoch-Schonlein purpura nephritis
Species: Homo sapiens
Database: DisGeNET, all sources
UMLS: C2721603
Class: Disease or Syndrome

Score below 0.1, mostly text-mined (29):
- IGHA1 (immunoglobulin heavy constant alpha 1)
- ACE (angiotensin I converting enzyme)
- AGT (angiotensinogen)
- IL1RN (interleukin 1 receptor antagonist)
- IL10 (interleukin 10)
- NOS3 (nitric oxide synthase 3)
- CCL2 (C-C motif chemokine ligand 2)
- TGFB1 (transforming growth factor beta 1)
- HSP90B2P (heat shock protein 90 beta family member 2, pseudogene)
- ALB (albumin)
- CD40 (CD40 molecule)
- CD40LG (CD40 ligand)
- CYP21A2 (cytochrome P450 family 21 subfamily A member 2)
- ESR1 (estrogen receptor 1)
- NR3C1 (nuclear receptor subfamily 3 group C member 1)
- IL1A (interleukin 1 alpha)
- IL1B (interleukin 1 beta)
- CXCL8 (C-X-C motif chemokine ligand 8)
- MIF (macrophage migration inhibitory factor)
- MMP9 (matrix metallopeptidase 9)
- PAX2 (paired box 2)
- TFRC (transferrin receptor)
- TNF (tumor necrosis factor)
- NPHS2 (NPHS2 stomatin family member, podocin)
- HAVCR1 (hepatitis A virus cellular receptor 1)
- C1GALT1 (core 1 synthase, glycoprotein-N-acetylgalactosamine 3-beta-galactosyltransferase 1)
- IGAN1 (IgA nephropathy)
- MIR29B1 (microRNA 29b-1)
- MIR29B2 (microRNA 29b-2)
